microRNA set: PAM complex, Tim23 associated import motor (GO:0001405)
Species: Rattus norvegicus
Database: miEAA, GO Annotations indirect mature

microRNAs (1):
- rno-miR-378a-3p
